Organism: Drosophila melanogaster
Source: GTRD 18.06
Method: at least one ChIP-seq meta-cluster of the factor in the promoter, -1000 to +100 bp from the transcription start site

Bound genes (5):
CG8142, elav, Eno, Rrp40, Ucp4A

Factor: Hr3 (Hormone receptor 3)
